increased alanine level
Mus musculus, Mouse Genome Informatics, Mammalian Phenotype annotations of single-gene genotypes

increase in the amount of alanine, an alpha-amino acid that consists of propionic acid bearing an amino substituent at position 2

Identifier: MP:0031640
Synonyms: elevated 2-aminopropanoic acid level; elevated alanine level; increased 2-aminopropanoic acid level
Parent terms: is a increased amino acid level; is a abnormal alanine level
Child terms with annotated genes: increased circulating alanine level (4); alaninuria (1)

Genes whose perturbation gives this phenotype (1):
- Pdxp (pyridoxal (pyridoxine, vitamin B6) phosphatase): Pdxp<tm1.2Ango>/Pdxp<tm1.2Ango> PMID:30327125

Further genes annotated to more specific terms (5):
- Hpcal1 (hippocalcin-like 1)
- Dao (D-amino acid oxidase)
- Slc25a4 (solute carrier family 25 (mitochondrial carrier, adenine nucleotide translocator), member 4)
- Mlxip (MLX interacting protein)
- Slc6a19 (solute carrier family 6 (neurotransmitter transporter), member 19)
